negative regulation of glomerular filtration
Homo sapiens, Gene Ontology annotations

Any process that stops, prevents, or reduces the frequency, rate or extent of glomerular filtration. Glomerular filtration is the process whereby blood is filtered by the glomerulus into the renal tubule.

Identifier: GO:0003105
Parent terms: is a regulation of glomerular filtration; is a negative regulation of multicellular organismal process
Regulates: negatively regulates glomerular filtration
Child terms with annotated genes: negative regulation of glomerular filtration by angiotensin (1)
Aspect: biological process
Evidence codes: IEA electronic annotation; ISS sequence or structural similarity

Genes annotated directly (3):
- F2R (coagulation factor II thrombin receptor): involved in, ISS
- GJA5 (gap junction protein alpha 5): involved in, IEA
- PTPRO (protein tyrosine phosphatase receptor type O): involved in, ISS; IEA

Further genes annotated to more specific terms (1):
- CYBA (cytochrome b-245 alpha chain)
